# GOBP_REGULATION_OF_BASEMENT_MEMBRANE_ORGANIZATION

Organism: Mus musculus
Source: MSigDB 2026.2.Mm, GO biological process

regulation of basement membrane organization

Members (6):
Lama1 Lama2 Lamb1 Lamb2 Lamc1 Nid1

Exact source: GO:0110011
